Organism: Homo sapiens
Source: Harmonizome dataset DISEASES Text-mining Gene-Disease Association Evidence Scores
Set type: disease
Association: gene-disease associations from automated text-mining of biomedical literature
Measurement: association by text-mining

Genes (72):
KLK5, ADSL, CAMP, HACL2, AARS1, IL36R, NPS, MPHOSPH9, SMNDC1, SLC24A4, CCNE1, LIPA, IL1RAP, MMP9, HERC2, CYTL1, IL1A, TRPV3, OR6C2, TLR2, TRPV2, CDSN, SLURP1, ATR, CD79A,
TAC1, MMP8, DPP9, DPP8, CCL20, IRX2-DT, VIPR1, DCD, HEY2, FLG, IL16, TRPA1, CST4, TRPV1, ALPI, SPINK5, PPP4C, CXCL1, OCA2, ST14, VDR, TRPV4, KLK7, KRT10, S100A7,
SLPI, CD4, VIP, ICAM1, F2RL1, HAS1, RARB, HBA1, IFNA2, CXCL2, TES, CCL2, HBA2, ANPEP, IRF4, KLKB1, LAP3, CXCL10, CTRL, HLA-E, MMP1, VCL

Gene set: rosacea
